RNA polymerase II-specific DNA-binding transcription factor binding
Xenopus laevis, Gene Ontology annotations

Binding to a sequence-specific DNA binding RNA polymerase II transcription factor, any of the factors that interact selectively and non-covalently with a specific DNA sequence in order to modulate transcription.

Identifier: GO:0061629
Synonyms: RNA polymerase II sequence-specific DNA binding transcription factor binding; RNA polymerase II sequence-specific DNA-binding transcription factor binding
Parent terms: is a DNA-binding transcription factor binding
Child terms with annotated genes: nuclear receptor binding (17)
Aspect: molecular function
Evidence codes: IEA electronic annotation; IPI physical interaction

Genes annotated directly (5):
- tcf3.L (transcription factor 3 L homeolog): enables, IPI with UniProtKB:P35638 PMID:16434966
- tbxt.S (T-box transcription factor T S homeolog): enables, IPI with mix1.S PMID:22164283
- mix1.S (Mix paired homeobox S homeolog): enables, IPI with tbxt.S PMID:22164283
- gtf2ird1.S (GTF2I repeat domain containing 1 S homeolog): enables, IPI with foxh1.L PMID:11937490
- foxh1.L (forkhead box H1 L homeolog): enables, IPI with gtf2ird1.S PMID:11937490

Genes annotated directly: enables, IEA (11):
- mlx.S (MLX, MAX dimerization protein S homeolog)
- sin3a.S (SIN3 transcription regulator family member A S homeolog)
- ppargc1a.L (PPARG coactivator 1 alpha L homeolog)
- ppargc1a.S (PPARG coactivator 1 alpha S homeolog)
- kdm1a.L (lysine (K)-specific demethylase 1A L homeolog)
- zfpm1.S (zinc finger protein, FOG family member 1 S homeolog)
- sin3a.L (SIN3 transcription regulator family member A L homeolog)
- zfpm2.L (zinc finger protein, FOG family member 2 L homeolog)
- wwp2.L (WW domain containing E3 ubiquitin protein ligase 2 L homeolog)
- mlx.L (MLX, MAX dimerization protein L homeolog)
- zfpm1.L (zinc finger protein, FOG family member 1 L homeolog)

Further genes annotated to more specific terms (17):
birc5.L ncoa1.L ncoa1.S ncoa2.L ncoa2.S ncoa3.S nsd1.L nsd1.S nsd2.L prmt2.L rxra.L rxra.S rxrb.L rxrb.S rxrg.L thra.L thra.S
